# GO0001973 adenosine receptor signaling pathway

Organism: Mus musculus
Source: miEAA, miRWalk GO mature

microRNAs (9):
mmu-miR-128-3p mmu-miR-15a-5p mmu-miR-27b-3p mmu-miR-297a-5p mmu-miR-30e-5p mmu-miR-324-3p mmu-miR-340-5p mmu-miR-34b-5p mmu-miR-425-5p
